Transcription factor: RAX (retina and anterior neural fold homeobox)
Species: Homo sapiens
Database: ChEA3 tissue library, retina
Content: genes co-expressed with the factor in samples of this tissue

Co-expressed genes (300):
SHF, SHD, ZNF532, ZNF423, BTBD17, CENPV, NOL4, CDH20, RND2, PREX1, HIC2, CELF3, CDK5R1, ZKSCAN2, CCDC188, KCNQ2, RHBDL3, NECAB2, TMEM132E, SIX6, CACNA1H, ARK2C, MYO15B, TSPOAP1, PHF21B,
LYSMD4, KCTD15, SBK1, ZNF521, MTMR4, MYT1, CPXM1, MSI2, SETBP1, ZDHHC8BP, ZNF821, MUM1, GOLGA2P7, CBX2, RCOR2, EFS, CACNG4, ADAMTS18, MSI1, NINL, INSM1, SORCS2, YPEL1, PLPPR3, PTPRO,
PRRT2, TBX2, CECR2, PARP6, NALF2, CRMP1, IP6K2, CELSR3, TMEM121B, CHRNB4, CADM3, BRSK2, FXYD6, MPPED1, ZSWIM5, PNMT, ANP32A, EML1, ARHGAP33, FAM219B, LIMD2, DLL4, ULK3, ULK2, KIF26A,
CBFA2T3, ASXL3, SEMA6C, MBTD1, NRCAM, PDE9A, ZNF594, MVB12B, TCF12, VSX2, ABAT, DPYSL5, NNAT, STMN4, ACTL6B, MKS1, FBN3, PAK5, CNTNAP4, ZNF512, CNTFR, CELF4, LIG3, OLIG2, CEP95,
KLHDC8A, TLE6, RP11-382A20.3, MCF2L, VSTM2B, ZIC2, GRIK3, DLG3, DACH1, TBC1D16, THOC1, ISLR2, TMEM151B, ATL1, DNMT3B, ADAM11, ACAP3, LGI4, SRGAP3, DIPK1C, DNMT3A, GDAP1L1, MATCAP1, NSG2, FNDC5,
LUC7L, GRIN2D, SARM1, DLL3, MAP6, MGAT3, CRACD, MEX3A, SEMA6A, DCLK1, TEKT1, CELF5, SEMA6D, KMT5B, TMTC4, USP43, HES6, RNF112, METTL3, SSBP3, PRPSAP2, NCAN, ZNF516, CARMIL3, ZNF286A,
VEZF1, APBB3, RBM4B, TMSB15A, SEZ6L, FEZF2, LRRC37B, TTYH1, DCLK2, ELAVL3, SMARCE1, RIMS3, GSE1, TUBB2B, CRABP1, IGSF9, PCDH19, CUX2, WDR48, TRIM24, KIF21B, GPR173, NOVA2, PJA1, CD200,
LRRN3, RNF144A, PHLPP1, ZCCHC12, MFNG, ASTN1, FOXN4, MACROH2A1, ZNF606, RASA4, SOX3, PIP4K2B, SLC4A8, JAKMIP2, SLC7A3, KLHL14, ZNF608, ZIK1, IGF2BP1, NES, PIAS1, ZNF22, ZNF397, ROBO2, PCDH11X,
SMPD3, APBA2, GABBR2, SOX2, TMEM35A, CACNG5, HMGN2P15, MIB1, ZNF48, ZIC3, ATCAY, ZNF559, ABCC8, TCEAL7, TP53I11, ZACN, VANGL2, KCNK3, ACVR1B, NLGN4X, SVBP, ADARB1, LPAR2, MLLT10, RPAIN,
MAPK8, COIL, NPR2, RP3-403A15.5, SKA2, SEPTIN6, CASTOR3P, KIAA0408, CBLN2, DNAI2, ARHGEF7, TSTD2, MAST1, PAGR1, GABPB1, MPO, TOX3, CLEC18B, ST8SIA3, ZNF3, PAK3, DTX4, FYN, ZNF781, C2CD5,
IGLON5, CTNND2, PCGF3, NKAIN1, PI4KAP2, HRC, TEX14BP, CDK5RAP3, MAPT, RPL4, DISP3, ZSCAN2, PDZD4, JMJD7-PLA2G4B, RBM8A, TRO, ATAT1, CERK, TP53BP1, RP11-96L14.8, IGF1R, SMAD4, CXXC4, POLI, ZSCAN29,
TCF4, KCNN1, RAB11FIP4, HCRT, H3-3B, GDPD2, PHC1, STOX2, RUNDC3A, POGZ, NCAM1, PRKRA, TRIM9, GRIP1, ZSCAN9, GABBR1, INPP5F, UBTF, KIDINS220, DCAF7, TMEM178A, ZNF776, EPB41, CLEC4G, RXRG
